Organism: Danio rerio
Source: FishEnrichr library GO Biological Process 2018
Set type: genes annotated to a Gene Ontology biological process

Genes (49):
- alk (ALK receptor tyrosine kinase)
- ap1g1 (adaptor related protein complex 1 subunit gamma 1)
- ap1g2 (adaptor related protein complex 1 subunit gamma 2)
- ascl1a (achaete-scute family bHLH transcription factor 1a)
- barx1 (BARX homeobox 1)
- barx2 (BARX homeobox 2)
- bdnf (brain derived neurotrophic factor)
- btbd6a (BTB domain containing 6a)
- btbd6b (BTB domain containing 6b)
- chd3 (chromodomain helicase DNA binding protein 3)
- chuk (component of inhibitor of nuclear factor kappa B kinase complex)
- ehmt2 (euchromatic histone lysine methyltransferase 2)
- gfra1a (gdnf family receptor alpha 1a)
- gfra1b (gdnf family receptor alpha 1b)
- gfra2a (GDNF family receptor alpha 2a)
- gfra2b (GDNF family receptor alpha 2b)
- gjd1a (gap junction protein delta 1a)
- gng8 (G protein subunit gamma 8)
- grhl2a (grainyhead like transcription factor 2a)
- grhl2b (grainyhead like transcription factor 2b)
- hapln1a (hyaluronan and proteoglycan link protein 1a)
- hapln1b (hyaluronan and proteoglycan link protein 1b)
- kdm1a (lysine demethylase 1a)
- lef1 (lymphoid enhancer binding factor 1)
- loxa (lysyl oxidase a)
- nav3 (neuron navigator 3)
- neurod4 (neuronal differentiation 4)
- neurog1 (neurogenin 1)
- nrg1 (neuregulin 1)
- pogza (pogo transposable element derived with ZNF domain a)
- ppm1g (protein phosphatase, Mg2+/Mn2+ dependent, 1G)
- prnpb (prion protein b)
- rbfox1 (RNA binding fox-1 homolog 1)
- rbfox2 (RNA binding fox-1 homolog 2)
- rbpja (recombination signal binding protein for immunoglobulin kappa J region a)
- rbpjb (recombination signal binding protein for immunoglobulin kappa J region b)
- sar1b (secretion associated, Ras related GTPase 1B)
- sdcbp2 (syndecan binding protein (syntenin) 2)
- shank3a (SH3 and multiple ankyrin repeat domains 3a)
- shank3b (SH3 and multiple ankyrin repeat domains 3b)
- si:ch1073-450f2
- slc7a6os (solute carrier family 7 member 6 opposite strand)
- smc1a (structural maintenance of chromosomes 1A)
- sox21a (SRY-box transcription factor 21a)
- sox21b (SRY-box transcription factor 21b)
- spg11 (SPG11 vesicle trafficking associated, spatacsin)
- tfap2a (transcription factor AP-2 alpha)
- tmem223 (transmembrane protein 223)
- wnt11 (wingless-type MMTV integration site family, member 11)

Gene set: psen2
